cellular response to parathyroid hormone stimulus
Homo sapiens, Gene Ontology annotations

Any process that results in a change in state or activity of a cell (in terms of movement, secretion, enzyme production, gene expression, etc.) as a result of a parathyroid hormone stimulus.

Identifier: GO:0071374
Parent terms: is a cellular response to hormone stimulus; is a response to parathyroid hormone
Aspect: biological process
Evidence codes: IDA direct assay; IEA electronic annotation

Genes annotated directly (2):
- SOST (sclerostin): involved in, IDA PMID:17696759
- MEF2C (myocyte enhancer factor 2C): involved in, IDA PMID:17696759

Genes annotated directly: involved in, IEA (6):
SLC34A1, KAT2B, FOS, FGF23, PHEX, SP7
